Organism: Caenorhabditis elegans
Source: WormEnrichr library GO Biological Process GeneRIF
Set type: genes linked to the term through PubMed papers that mention both

Genes (10):
- bec-1 (Beclin homolog)
- ire-1 (Serine/threonine-protein kinase;non-specific serine/threonine protein kinase)
- hlh-30 (Helix-loop-helix protein 30)
- lipl-4 (Lipase lipl-4)
- mxl-3 (Protein mxl-3)
- atgl-1 (PNPLA domain-containing protein;Patatin-like phospholipase domain-containing protein atgl-1)
- lid-1 (AB hydrolase-1 domain-containing protein;Abhydrolase domain-containing protein lid-1)
- unc-43 (Calcium/calmodulin-dependent protein kinase II association-domain domain-containing protein;Calcium/calmodulin-dependent protein kinase type II)
- acs-4 (long-chain-fatty-acid--CoA ligase)
- hsp-4 (Endoplasmic reticulum chaperone BiP homolog;Heat shock 70 kDa protein D)

Set: cellular lipid catabolic process (GO:0044242)
